GO term: excitatory synapse assembly
Species: Bos taurus
Database: Gene Ontology annotations
Description: The aggregation, arrangement and bonding together of a set of components to form an excitatory synapse.
Identifier: GO:1904861
Synonyms: excitatory synapse formation
Parent terms: is a synapse assembly
Child terms with annotated genes: postsynaptic density assembly (7)
Aspect: biological process
Evidence codes: IEA electronic annotation; ISS sequence or structural similarity

Genes annotated directly (6):
- ADGRL2 (adhesion G protein-coupled receptor L2): involved in, ISS
- ADGRL3 (adhesion G protein-coupled receptor L3): involved in, ISS
- CLSTN3 (calsyntenin 3): involved in, ISS
- GRID2 (glutamate ionotropic receptor delta type subunit 2): involved in, IEA
- PLXNB2 (plexin B2): involved in, IEA
- SRGAP2 (SLIT-ROBO Rho GTPase activating protein 2): involved in, IEA

Further genes annotated to more specific terms (7):
C1QL3, CSMD2, ZDHHC12, NLGN2, NRXN1, RELN, C1QL2
